Organism: Caenorhabditis elegans
Source: Alliance of Genome Resources curated wild-type expression

Genes expressed here (3):
- elt-6 (Transcription factor elt-6): (Nematoda Life Stage, in situ reporter) PMID:11532911
- hlh-1 (Myoblast determination protein 1 homolog): (Nematoda Life Stage, immunohistochemistry) PMID:2175254
- egl-18 (Putative transcription factor egl-18): (Nematoda Life Stage, in situ reporter) PMID:11532911

Structure: MSapppaa
Embryonic cell of pedigree MSapppaa.
Identifier: WBbt:0006523
Parent terms: is a body wall muscle cell from MS lineage; is a embryonic cell; is a VLL muscle
